Disease: purine-pyrimidine metabolic disorder
Species: Homo sapiens
Database: Rat Genome Database disease ontology annotations
Description: An inherited metabolic disorder involving dysfunction of purine and pyrimidine metabolism.
Identifier: DOID:653
Synonyms: inborn errors of purine-pyrimidine metabolism; purine-pyrimidine metabolism, inborn errors
Parent terms: is a inherited metabolic disorder
Child terms with annotated genes: adenylosuccinase lyase deficiency (1); orotic aciduria (2); xanthinuria (5); adenine phosphoribosyltransferase deficiency (1); poor metabolism of thiopurines (2); phosphoribosylpyrophosphate synthetase superactivity (1); gout (26); dihydropyrimidine dehydrogenase deficiency (3); Lesch-Nyhan syndrome (2); adenosine deaminase deficiency (4); purine nucleoside phosphorylase deficiency (1); Beta-Ureidopropionase Deficiency (1); Methylmalonate Semialdehyde Dehydrogenase Deficiency (1); Adenosine Monophosphate Deaminase Deficiency (2); Orotic Aciduria II (1)
Evidence codes: EXP inferred from experiment; IAGP association of genotype and phenotype

Genes annotated directly (5):
- PNP (purine nucleoside phosphorylase): IAGP PMID:3029074
- DPYS (dihydropyrimidinase): IAGP PMID:9718352
- UMPS (uridine monophosphate synthetase): IAGP PMID:9042911
- DPYD (dihydropyrimidine dehydrogenase): EXP from CTD PMID:15571261
- ATIC (5-aminoimidazole-4-carboxamide ribonucleotide formyltransferase/IMP cyclohydrolase): susceptibility, IAGP PMID:15114530

Further genes annotated to more specific terms (44):
- A1CF (APOBEC1 complementation factor)
- ABCG2 (ATP binding cassette subfamily G member 2 (JR blood group))
- ACVRL1 (activin A receptor like type 1)
- ADA (adenosine deaminase)
- ADRB3 (adrenoceptor beta 3)
- ADSL (adenylosuccinate lyase)
- ALDH16A1 (aldehyde dehydrogenase 16 family member A1)
- ALDH6A1 (aldehyde dehydrogenase 6 family member A1)
- ALPK1 (alpha kinase 1)
- AMPD1 (adenosine monophosphate deaminase 1)
- AMPD3 (adenosine monophosphate deaminase 3)
- APRT (adenine phosphoribosyltransferase)
- ASS1 (argininosuccinate synthase 1)
- CARD8 (caspase recruitment domain family member 8)
- CD14 (CD14 molecule)
- FSHR (follicle stimulating hormone receptor)
- HP (haptoglobin)
- HPRT1 (hypoxanthine phosphoribosyltransferase 1)
- IL1B (interleukin 1 beta)
- IL1RN (interleukin 1 receptor antagonist)
- IL33 (interleukin 33)
- JAK3 (Janus kinase 3)
- LPA (lipoprotein(a))
- MMP2 (matrix metallopeptidase 2)
- MMP3 (matrix metallopeptidase 3)
- MMP9 (matrix metallopeptidase 9)
- MOCOS (molybdenum cofactor sulfurase)
- NBN (nibrin)
- NUDT15 (nudix hydrolase 15)
- PKD1 (polycystin 1, transient receptor potential channel interacting)
- POMC (proopiomelanocortin)
- PRPS1 (phosphoribosyl pyrophosphate synthetase 1)
- SLC17A3 (solute carrier family 17 member 3)
- SLC2A9 (solute carrier family 2 member 9)
- SLC34A3 (solute carrier family 34 member 3)
- SRD5A2 (steroid 5 alpha-reductase 2)
- TGFB1 (transforming growth factor beta 1)
- TPMT (thiopurine S-methyltransferase)
- TRPA1 (transient receptor potential cation channel subfamily A member 1)
- TSC2 (TSC complex subunit 2)
- UMOD (uromodulin)
- UPB1 (beta-ureidopropionase 1)
- XDH (xanthine dehydrogenase)
- XRCC1 (X-ray repair cross complementing 1)
